Organism: Homo sapiens
Source: Human Protein Atlas

Genes (507):
FHIP2A, ZSCAN23, UBE3B, TCF12, ZNF786, RNF112, DRP2, MAGEA4, PUS7L, EGFL8, PPP4R3A, ZNHIT6, DDX42, USP43, PDZD9, SLC25A12, HRCT1, ZC3H11A, NME8, THEM6, DNMT3L, PPP1R16B, CDK12, WTAP, MAPK12,
PNN, ZNF584, ZSCAN5A, SNURF, LUC7L3, CHTOP, KLF15, EPC2, ENSG00000257390, ZNF528, ZNF441, ZNF527, BCL2L2-PABPN1, PCDHA5, DBNDD1, GTF2H2, DDX46, RCAN3, ZBTB18, MED17, RTEL1, ZMYND15, SNRNP40, SETD2, RBBP6,
PRPF4, DDX39B, API5, GSC, FAM227B, RNF151, SHANK2, CCDC181, NR2F6, NSL1, CALML6, R3HCC1L, PRKAA1, TADA2A, RADX, SLC31A2, CWF19L2, LHX4, MAPT, SHPK, RBM8A, HDAC5, MSL1, ZNF382, C6orf52,
GTF2H2C, PSMD8, NR1H4, EPHA2, GTF2H4, HES5, PRPF18, HSPB6, SERPINB13, BARD1, FASTK, RAD18, RUNDC1, PRCC, TADA2B, ETAA1, WHR1, SETD1A, LMNA, IL16, KIAA1328, RUFY1, SRSF11, CDK11B, SLC4A2,
SF3B4, BRD1, THOC7, RREB1, FAM178B, MBD4, TMEM179B, PPP1R8, TREML1, SCAND1, ZC3H14, LIN52, SMTNL2, UBASH3A, PLRG1, CRIP1, TOR1B, RFPL2, SSH3, ENSG00000288520, ZCWPW2, DUSP28, ZNF304, ZKSCAN7, CPSF6,
NAMPT, AKAP17A, CDYL, ESX1, TRIP12, HDAC4, PYROXD1, TMEM252, PRPS2, BMP2K, VAX2, EXOSC7, ISL1, PNISR, SFMBT2, TAP2, AQP7B, CBLL1, ZIM2, CLIC5, UBAP2L, CYP4V2, FBXL4, DLX2, ZBTB8A,
H1-4, EPG5, GRK5, USP36, TERT, MAPK9, MOCS2, RMI2, COG6, ZNF446, FAM174C, SPATA45, TSC22D3, FOXJ3, PINX1, SNRPB2, GNB5, GNAQ, COPS4, KDM6B, IQCK, DENND1B, C5orf46, ADAMTS4, EXO5,
ADGRD1, LHPP, ELOA, RBM6, BRD2, THRAP3, ISY1-RAB43, SLC34A1, PRKAA2, CDX4, EPHB6, FAM107A, SYF2, SREK1, TMEM259, FCHSD2, ADAM33, CDK11A, PSKH1, BAZ2A, RBM10, PRPF40A, PRP4K, SMC4, CCDC169,
CCDC85C, RSRC2, SLC28A1, MAML3, KTI12, DGKZ, DHX15, ZC3H11C, SART1, TKT, WDR17, HELQ, ZNF160, MAP3K7, SOX7, NFKBIZ, SMC5, ANKRD44, ZNF337, ZNF416, XYLB, AP5Z1, PTPRH, RPLP2, FIBP,
NR0B1, PRDM13, ZC3H11B, SARNP, AK6, THOC1, TCP11L2, RSRC1, SOHLH1, KAZN, U2AF2, ZSCAN5C, TBXA2R, RBM14, SRSF6, ZC3H18, OIP5, STK17A, ENSG00000284057, CIRSR, BLTP2, CD2BP2, PHF7, FANCG, NR4A1,
ENSG00000250264, NCBP3, NR5A2, BCAS2, GAS1, RBM26, H2AX, SNRPA1, SALL1, MORF4L1, MAPDA, FBXO34, HEXIM2, SLC9C2, S1PR2, CDK13, ATP6V0A1, EFCAB13, TARBP1, HAUS6, IL15, CACTIN, FEV, POLI, CCNJL,
SON, PCBP1, DACH1, HPD, SCAPER, CDC25C, SDE2, SRRM1, RSBN1L, LCA5L, CWC25, CIROZ, ZSCAN5B, GCNT1, PACSIN2, CMTR2, ZNF572, DAZAP2, MECOM, LNP1, IQUB, RBM39, RPL3L, CWC15, BPNT1,
GADD45A, PABPN1, EPOR, TATDN2, NFATC4, RTL6, CYSRT1, SAP130, CBFA2T2, CSRNP2, CDC34, IRX5, TAB3, PLAG1, ZNF560, ARMCX5, ZNF169, ZAR1L, PRPF19, SIM1, SF3A1, BHLHE22, TCEAL2, SF3A3, ARHGAP42,
POLR3B, IPCEF1, HSBP1, RBM27, PRPF8, JDP2, DYRK1A, MAST3, C19orf47, CRY2, PRKN, TCEANC, ANXA9, PASD1, KCTD20, BNIP3L, IK, TMEM209, TCF15, GRAMD2A, RBM27-POU4F3, HSF4, BCLAF1, ZNF695, MSX2,
EEPD1, TOGARAM1, HBP1, AKAP8L, PLA2G6, ILRUN, NUGGC, MAMDC2, NR4A2, TBX19, SRRM2, NDC80, PPP4R3B, BRK1, UNC45A, LMTK2, CHRNA3, SMURF2, ZDHHC15, NEK8, USP22, FYTTD1, GAB3, ZCCHC4, C1orf35,
PAK2, AAGAB, SMIM19, C3orf62, C12orf57, SETD4, CHD5, VPS72, ZNF250, ZNF843, ZNF621, TLCD4, SLC2A4RG, MNS1, LIMK1, ITPKC, SLU7, CHIC1, S100A11, POLR2D, FNDC1, PAGE3, SF3B1, LITAF, TBC1D12,
GPATCH8, NEUROG3, PHLDB3, FOXO4, NCAPG2, ABHD17A, EHMT2, TMEM237, ZNF217, CARMIL1, PARN, RAD52, PQBP1, UBE4A, GPATCH2, SOCS6, MYADM, RFPL3, ZNF551, GPN3, RUVBL1, RBP7, AIPL1, CKAP4, SPINDOC,
DEXI, MAMSTR, POLDIP3, RAX2, KLHDC7A, PPIG, RBM25, CRIP3, TRIP13, ANKRD55, OSER1, DDX17, RBM41, PDZK1IP1, RALGAPB, MAPK14, SGTB, ZC2HC1C, CYGB, ATXN7L3, ZNF821, ZSWIM5, HP1BP3, TCF23, VXN,
DDX39A, KCNK13, HIKESHI, ITGA7, HSPB3, ZFP14, PHAF1, PRR36, GCAT, NDUFB1, POMP, DGKB, ERCC8, MAP9, ARHGAP18, PRDM7, ALYREF, SRSF4, MKX, HOXA6, KIF22, LPXN, RFXAP, NBPF3, ISY1,
THOC6, UFC1, KAT6A, SF3B2, SMG7, HECTD4, RFPL1, PSMD13, CWC22, RNF34, PCLO, TAF5L, PEX39, WRN, AQP7, SGK1, EAPP, BEND5, NUP43, PRR32, SIK2, PALB2, MRTFB, PHYHD1, ZNF165,
SIRT7, YLPM1, PPIE, CD274, PRPF6, S100PBP, PCP2

Gene class: Nuclear speckles (subcellular location)
